microRNA set: NONHSAG005566
Species: Homo sapiens
Database: miEAA, NPInter precursor

microRNAs (4):
hsa-mir-107, hsa-mir-6838, hsa-mir-30c-1, hsa-mir-320a
